Organism: Schizosaccharomyces pombe
Source: PomBase single-locus phenotype annotations

Genes whose perturbation gives this phenotype (1):
- pyk1: pyk1-T343A (amino_acid_mutation, Not assayed or wild type, Enzyme assay data) PMID:32319721

Phenotype: increased pyruvate kinase activity
A molecular function phenotype in which the observed rate of pyruvate kinase activity is increased.
Identifier: FYPO:0007364
Parent terms: is a increased catalytic activity; is a abnormal pyruvate kinase activity
